Organism: Rattus norvegicus
Source: Gene Ontology annotations
Aspect: biological process
Evidence codes: IDA direct assay; IEA electronic annotation; IMP mutant phenotype; ISO sequence orthology

Genes annotated directly (6):
- Ifnb1 (interferon beta 1): involved in, IDA PMID:10494101
- Thbs1 (thrombospondin 1): involved in, IMP PMID:17640965
- Mir126b (microRNA 126b): involved in, IDA PMID:31002170
- Ptgs2 (prostaglandin-endoperoxide synthase 2): involved in, IMP PMID:9630216
- Myb (MYB proto-oncogene, transcription factor): involved in, IMP PMID:15534927
- Fermt1 (FERM domain containing kindlin 1): involved in, IEA; ISO

Genes annotated directly: involved in, ISO (5):
Cd200, Cd46, Lgals5, Serpinf2, Xcl1

Further genes annotated to more specific terms (12):
- Atf2 (activating transcription factor 2)
- Atp6ap2 (ATPase H+ transporting accessory protein 2)
- Bmpr1a (bone morphogenetic protein receptor type 1A)
- Creb1 (cAMP responsive element binding protein 1)
- Cx3cl1 (C-X3-C motif chemokine ligand 1)
- Foxp3 (forkhead box P3)
- Lrrc32 (leucine rich repeat containing 32)
- Lum (lumican)
- Mir149 (microRNA 149)
- Serpinb7 (serpin family B member 7)
- Smad3 (SMAD family member 3)
- Wnt11 (Wnt family member 11)

GO term: positive regulation of transforming growth factor beta production
Any process that activates or increases the frequency, rate, or extent of production of transforming growth factor-beta.
Identifier: GO:0071636
Synonyms: positive regulation of TGF-B production; positive regulation of TGF-beta production; positive regulation of TGFB production; positive regulation of TGFbeta production; positive regulation of transforming growth factor-beta production
Parent terms: is a positive regulation of cytokine production; is a regulation of transforming growth factor beta production
Regulates: positively regulates transforming growth factor beta production
Child terms with annotated genes: positive regulation of transforming growth factor beta1 production (6); positive regulation of transforming growth factor beta2 production (3); positive regulation of transforming growth factor beta3 production (3)
